Organism: Homo sapiens
Source: Gene Ontology annotations
Aspect: biological process
Evidence codes: IBA biological aspect of ancestor

Genes annotated directly (2):
- PARN (poly(A)-specific ribonuclease): involved in, IBA
- PNLDC1 (PARN like ribonuclease domain containing exonuclease 1): involved in, IBA

GO term: priRNA 3'-end processing
The process of forming the mature 3' end of a priRNA molecule.
Identifier: GO:1990431
Synonyms: primal small RNA 3'-end processing; priRNA 3' end processing
Parent terms: is a regulatory ncRNA 3'-end processing
